Organism: Homo sapiens
Source: Rat Genome Database disease ontology annotations
Evidence codes: EXP inferred from experiment; IAGP association of genotype and phenotype; IDA direct assay; IEP expression pattern; IMP mutant phenotype; ISO sequence orthology

Genes annotated directly (88):
- F5 (coagulation factor V): severity, IEP PMID:1740285
- ADH1B (alcohol dehydrogenase 1B (class I), beta polypeptide): EXP from CTD PMID:35172013
- PTGS2 (prostaglandin-endoperoxide synthase 2): ISO PMID:18336855 | severity, IMP PMID:19017995
- TNF (tumor necrosis factor): EXP from CTD PMID:19505222; ISO PMID:18070011 | severity, IEP PMID:10979906 | treatment, IDA PMID:18946736; ISO PMID:12960499
- IL10 (interleukin 10): IAGP PMID:30109600
- FBP2 (fructose-bisphosphatase 2): EXP from CTD PMID:35172013
- GALT (galactose-1-phosphate uridylyltransferase): IAGP from ClinVar PMID:10070616
- LTC4S (leukotriene C4 synthase): ISO PMID:18461660
- PSMD11 (proteasome 26S subunit, non-ATPase 11): EXP from CTD PMID:35172013
- CASP8 (caspase 8): treatment, ISO PMID:12810955
- ANP32A (acidic nuclear phosphoprotein 32 family member A): EXP from CTD PMID:35172013
- MIR223 (microRNA 223): IEP PMID:28646120 | disease progression, ISO PMID:25562161
- MIR122 (microRNA 122): IEP PMID:24895202
- BRIP1 (BRCA1 interacting DNA helicase 1): ISO PMID:24748974
- LDHA (lactate dehydrogenase A): EXP from CTD PMID:35172013
- ATP7B (ATPase copper transporting beta): EXP from CTD PMID:25134866
- KRT18 (keratin 18): EXP from CTD PMID:20538000; IEP PMID:17847110
- ATM (ATM serine/threonine kinase): treatment, ISO PMID:21224054; ISO PMID:24565947
- CCL4 (C-C motif chemokine ligand 4): IEP PMID:12579535
- KIT (KIT proto-oncogene, receptor tyrosine kinase): IEP PMID:10385646
- UGT1A1 (UDP glucuronosyltransferase family 1 member A1): treatment, ISO PMID:29574133
- CDAN1 (codanin 1): IAGP from ClinVar PMID:25741868
- POLG (DNA polymerase gamma, catalytic subunit): IAGP from ClinVar PMID:11431686; IAGP from ClinVar PMID:16621917
- ADH1A (alcohol dehydrogenase 1A (class I), alpha polypeptide): EXP from CTD PMID:35172013
- NOS3 (nitric oxide synthase 3): ISO PMID:17276928
- F7 (coagulation factor VII): EXP from CTD PMID:35172013
- GC (GC vitamin D binding protein): EXP from CTD PMID:17852808 | disease progression, IEP PMID:9267951
- QDPR (quinoid dihydropteridine reductase): EXP from CTD PMID:35172013
- INHBA (inhibin subunit beta A): EXP from CTD PMID:12560755
- CCL2 (C-C motif chemokine ligand 2): IEP PMID:12579535; IEP PMID:8283136
- GSN (gelsolin): IEP PMID:9142022
- NBAS (NBAS subunit of NRZ tethering complex): IAGP PMID:26541327
- SERPINC1 (serpin family C member 1): EXP from CTD PMID:4089794 | treatment, IDA PMID:22563168
- RIDA (reactive intermediate imine deaminase A): EXP from CTD PMID:35172013
- NOS2 (nitric oxide synthase 2): ISO PMID:22001939
- CAST (calpastatin): EXP from CTD PMID:16871587
- HSPA8 (heat shock protein family A (Hsp70) member 8): ISO PMID:15270078
- CASP9 (caspase 9): treatment, ISO PMID:26238033
- CASP3 (caspase 3): treatment, ISO PMID:26238033
- SCO1 (synthesis of cytochrome C oxidase 1): EXP from CTD PMID:20864674
- THBD (thrombomodulin): ISO PMID:11882417
- GPT (glutamic--pyruvic transaminase): IEP PMID:28513770
- IDH1 (isocitrate dehydrogenase (NADP(+)) 1): EXP from CTD PMID:35172013
- FBP1 (fructose-bisphosphatase 1): EXP from CTD PMID:35172013
- LRP1 (LDL receptor related protein 1): ISO PMID:26237273
- ABO (ABO, alpha 1-3-N-acetylgalactosaminyltransferase and alpha 1-3-galactosyltransferase): treatment, IEP PMID:22321886
- CCL20 (C-C motif chemokine ligand 20): IEP PMID:19247846
- CCL3 (C-C motif chemokine ligand 3): IEP PMID:12579535
- PANX1 (pannexin 1): EXP from CTD PMID:29246445
- IL6 (interleukin 6): treatment, ISO PMID:27085796
- INS-IGF2 (INS-IGF2 readthrough): ISO PMID:17097861
- FST (follistatin): EXP from CTD PMID:12560755
- FAS (Fas cell surface death receptor): EXP from CTD PMID:12828076; IEP PMID:10950056; IMP PMID:28060213; 1 more | treatment, ISO PMID:25601293
- IL1RN (interleukin 1 receptor antagonist): EXP from CTD PMID:20644519; IMP PMID:22844472
- MAPK8 (mitogen-activated protein kinase 8): EXP from CTD PMID:17185352
- FABP1 (fatty acid binding protein 1): EXP from CTD PMID:35172013
- HGF (hepatocyte growth factor): EXP from CTD PMID:12479984
- DLD (dihydrolipoamide dehydrogenase): IAGP from ClinVar PMID:11186938
- MET (MET proto-oncogene, receptor tyrosine kinase): ISO PMID:17009398
- CD14 (CD14 molecule): ISO PMID:18070011
- GPNMB (glycoprotein nmb): EXP from CTD PMID:15763343
- CSF3 (colony stimulating factor 3): EXP from CTD PMID:21550386 | treatment, IDA PMID:18756972; IDA PMID:21550386
- SCYL1 (SCY1 like pseudokinase 1): IAGP from ClinVar PMID:29419818
- KRT8 (keratin 8): EXP from CTD PMID:20538000
- PTAFR (platelet activating factor receptor): ISO PMID:11414308
- CASP12 (caspase 12 (gene/pseudogene)): treatment, ISO PMID:26238033
- MGST2 (microsomal glutathione S-transferase 2): ISO PMID:18461660
- INS (insulin): EXP from CTD PMID:12639207
- H4C1 (H4 clustered histone 1): EXP from CTD PMID:35172013
- ANGPT2 (angiopoietin 2): EXP from CTD PMID:41092397
- MT-ATP8 (mitochondrially encoded ATP synthase 8): disease progression, ISO PMID:21167184
- KCNJ10 (potassium inwardly rectifying channel subfamily J member 10): ISO PMID:21538466
- APOC2 (apolipoprotein C2): EXP from CTD PMID:35172013
- ASS1 (argininosuccinate synthase 1): EXP from CTD PMID:35172013
- UCP2 (uncoupling protein 2): ISO PMID:21272461
- MDH1 (malate dehydrogenase 1): EXP from CTD PMID:35172013
- FGA (fibrinogen alpha chain): treatment, ISO PMID:24799907
- CCL5 (C-C motif chemokine ligand 5): IEP PMID:12579535
- POMC (proopiomelanocortin): EXP from CTD PMID:15313186
- MIR221 (microRNA 221): treatment, ISO PMID:21400558
- ABCC2 (ATP binding cassette subfamily C member 2): ISO PMID:16899240
- FASLG (Fas ligand): EXP from CTD PMID:19505222; IEP PMID:10950056; IEP PMID:16279913; 1 more
- GFER (growth factor, augmenter of liver regeneration): EXP from CTD PMID:15968720 | treatment, IDA PMID:23337881
- CXCL10 (C-X-C motif chemokine ligand 10): treatment, ISO PMID:23227188
- ALB (albumin): EXP from CTD PMID:16750869
- TLR4 (toll like receptor 4): ISO PMID:18070011 | treatment, ISO PMID:20546456
- CD74 (CD74 molecule): EXP from CTD PMID:16799971
- COL1A2 (collagen type I alpha 2 chain): ISO PMID:11786959

Further genes annotated to more specific terms (19):
CD163 CXCL8 EIF2AK3 ERN1 FOXP3 HMGB1 IL21 IL27 IL32 IL33R LARS1 MIR146A PPP1R15A PRKDC RINT1 RIPK3 TLR3 TRMU XBP1

Disease: Acute Liver Failure
A form of rapid-onset LIVER FAILURE, also known as fulminant hepatic failure, caused by severe liver injury or massive loss of HEPATOCYTES. It is characterized by sudden development of liver dysfunction and JAUNDICE. Acute liver failure may progress to exhibit cerebral dysfunction even HEPATIC COMA depending on the etiology that includes hepatic ISCHEMIA, drug toxicity, malignant infiltration, and viral hepatitis such as post-transfusion HEPATITIS B and HEPATITIS C.
Identifier: DOID:9004590
Synonyms: Acute Hepatic Failure; acute liver injury; Fulminant Hepatic Failure; Fulminant Liver Failure; Fulminating Hepatic Failure; Fulminating Liver Failure
Parent terms: is a Liver Failure
Child terms with annotated genes: infantile liver failure syndrome (4); transient infantile liver failure (3); Acute-On-Chronic Liver Failure (20); Massive Hepatic Necrosis (2)
